Organism: Drosophila melanogaster
Source: Alliance of Genome Resources curated wild-type expression

Genes expressed here (2):
- RanBPM (Ran-binding protein M): (third instar larval stage, immunohistochemistry) PMID:20498842
- Pax (Paxillin): (embryonic stage 16, immunohistochemistry) PMID:11520860

Structure: hypodermal muscle cell of head
Any muscle cell (FBbt:00005074) that is part of some hypodermal muscle of head (FBbt:00058317).
Identifier: FBbt:00000486
Parent terms: is a embryonic/larval hypodermal muscle cell; part of hypodermal muscle of head
